MEIER-GORLIN SYNDROME
Homo sapiens, Enrichr library ClinVar 2025

Set type: genes associated with a disease
Resource: https://www.ncbi.nlm.nih.gov/clinvar/

Genes (11):
- SLC25A15 (solute carrier family 25 member 15)
- CDT1 (chromatin licensing and DNA replication factor 1)
- FGFR2 (fibroblast growth factor receptor 2)
- ORC6 (origin recognition complex subunit 6)
- DONSON (DNA replication fork stabilization factor DONSON)
- CDC6 (cell division cycle 6)
- ORC4 (origin recognition complex subunit 4)
- CDC45 (cell division cycle 45)
- VPS35 (VPS35 retromer complex component)
- MCM5 (minichromosome maintenance complex component 5)
- MCM7 (minichromosome maintenance complex component 7)
